# KEGG_MEDICUS_REFERENCE_PRE_U1_SNRNP_IMPORT_AND_U1_SNRNP_FORMATION

Organism: Homo sapiens
Source: MSigDB 2026.2.Hs, KEGG MEDICUS pathways

Pathway Definition from KEGG: m7G-preU1snRNP -- TGS1 -> TmG-preU1snRNP -- SNUPN+KPNB1 -> TmG-preU1snRNP(nucleus) == (SNRPA+SNRPC). pre U1 snRNP import and U1 snRNP formation. Pathway ID: N01964. Pathway type: Reference. Pathway class: nt06547 Spliceosome.

Members (14):
- KPNB1 (karyopherin subunit beta 1)
- RNU1-1 (RNA, U1 small nuclear 1)
- SNRNP70 (small nuclear ribonucleoprotein U1 subunit 70)
- SNRPA (small nuclear ribonucleoprotein polypeptide A)
- SNRPB (small nuclear ribonucleoprotein polypeptides B and B1)
- SNRPC (small nuclear ribonucleoprotein polypeptide C)
- SNRPD1 (small nuclear ribonucleoprotein D1 polypeptide)
- SNRPD2 (small nuclear ribonucleoprotein D2 polypeptide)
- SNRPD3 (small nuclear ribonucleoprotein D3 polypeptide)
- SNRPE (small nuclear ribonucleoprotein polypeptide E)
- SNRPF (small nuclear ribonucleoprotein polypeptide F)
- SNRPG (small nuclear ribonucleoprotein polypeptide G)
- SNUPN (snurportin 1)
- TGS1 (trimethylguanosine synthase 1)

Exact source: N01964
